# CYCS-INPP4A PPI-IN-1

Organism: Homo sapiens
Source: Probes & Drugs

Targets (7):
- TSHR (thyroid stimulating hormone receptor): biochemical pActivity 4.5
- MAPT (microtubule associated protein tau): biochemical pActivity 6.8
- FBXO3 (F-box protein 3): biochemical pActivity 4.75
- GAA (alpha glucosidase): biochemical pActivity 4.8
- NPSR1 (neuropeptide S receptor 1): biochemical pActivity 5.6
- RORC (RAR related orphan receptor C): biochemical pActivity 4.88
- FFP: biochemical pActivity 5.5
